MP_DECREASED_HEART_WEIGHT
Mus musculus, MSigDB 2026.2.Mm, Mammalian Phenotype Ontology

less than average weight of the heart compared to controls

Exact source: MP:0002834

Members (134):
- 1700008P02Rik (RIKEN cDNA 1700008P02 gene)
- 3425401B19Rik (RIKEN cDNA 3425401B19 gene)
- Ace (angiotensin I converting enzyme)
- Acp4 (acid phosphatase 4)
- Acsl4 (acyl-CoA synthetase long-chain family member 4)
- Acta2 (actin alpha 2, smooth muscle, aorta)
- Actmap (actin maturation protease)
- Agt (angiotensinogen)
- Agtr1a (angiotensin II receptor, type 1a)
- Agtr2 (angiotensin II receptor, type 2)
- Arhgap33 (Rho GTPase activating protein 33)
- Arid1b (AT-rich interaction domain 1B)
- Atp8b1 (ATPase, class I, type 8B, member 1)
- Bbs5 (Bardet-Biedl syndrome 5)
- Bbx (bobby sox HMG box containing)
- Bmal1 (basic helix-loop-helix ARNT like 1)
- Camk1d (calcium/calmodulin-dependent protein kinase ID)
- Ccdc93 (coiled-coil domain containing 93)
- Cfap20dc (CFAP20 domain containing)
- Chst14 (carbohydrate sulfotransferase 14)
- Cisd2 (CDGSH iron sulfur domain 2)
- Clcn1 (chloride channel, voltage-sensitive 1)
- Clcnkb (chloride channel, voltage-sensitive Kb)
- Coq2 (coenzyme Q2 4-hydroxybenzoate polyprenyltransferase)
- Cyp17a1 (cytochrome P450, family 17, subfamily a, polypeptide 1)
- Dapl1 (death associated protein-like 1)
- Ddr2 (discoidin domain receptor family, member 2)
- Dedd (death effector domain-containing)
- Dhx57 (DExH-box helicase 57)
- Dpp8 (dipeptidylpeptidase 8)
- Duox2 (dual oxidase 2)
- Duoxa2 (dual oxidase maturation factor 2)
- Dyrk1a (dual-specificity tyrosine phosphorylation regulated kinase 1a)
- Dytn (dystrotelin)
- Eid3 (EP300 interacting inhibitor of differentiation 3)
- Eif2b5 (eukaryotic translation initiation factor 2B, subunit 5 epsilon)
- Elovl5 (ELOVL fatty acid elongase 5)
- Esr1 (estrogen receptor 1 (alpha))
- Exoc3l2 (exocyst complex component 3-like 2)
- Fam120b (family with sequence similarity 120, member B)
- Fgf16 (fibroblast growth factor 16)
- Fndc3a (fibronectin type III domain containing 3A)
- Fundc1 (FUN14 domain containing 1)
- Gabrg2 (gamma-aminobutyric acid type A receptor, subunit gamma 2)
- Gh (growth hormone)
- Ghr (growth hormone receptor)
- Ghrh (growth hormone releasing hormone)
- Ghrhr (growth hormone releasing hormone receptor)
- Gipc1 (GIPC PDZ domain containing family, member 1)
- Gnas (GNAS complex locus)
- Gnrh1 (gonadotropin releasing hormone 1)
- Grin2d (glutamate receptor, ionotropic, NMDA2D (epsilon 4))
- Hmgxb4 (HMG box domain containing 4)
- Hrh4 (histamine receptor H4)
- Htr2b (5-hydroxytryptamine (serotonin) receptor 2B)
- Igf2bp2 (insulin-like growth factor 2 mRNA binding protein 2)
- Igfbp2 (insulin-like growth factor binding protein 2)
- Il2ra (interleukin 2 receptor, alpha chain)
- Il6 (interleukin 6)
- Iqck (IQ motif containing K)
- Kctd1 (potassium channel tetramerisation domain containing 1)
- Kiss1r (KISS1 receptor)
- Klf5 (Kruppel-like transcription factor 5)
- Krt26 (keratin 26)
- Lep (leptin)
- Lepr (leptin receptor)
- Letm1 (leucine zipper-EF-hand containing transmembrane protein 1)
- Lig4 (ligase IV, DNA, ATP-dependent)
- Lmna (lamin A)
- Ly6g6d (lymphocyte antigen 6 family member G6D)
- Macroh2a2 (macroH2A.2 histone)
- Mapk6 (mitogen-activated protein kinase 6)
- Mbtd1 (mbt domain containing 1)
- Mc3r (melanocortin 3 receptor)
- Mir145a (microRNA 145a)
- Mstn (myostatin)
- Naa10 (N(alpha)-acetyltransferase 10, NatA catalytic subunit)
- Neurl4 (neuralized E3 ubiquitin protein ligase 4)
- Nfx1 (nuclear transcription factor, X-box binding 1)
- Nono (non-POU-domain-containing, octamer binding protein)
- Nos1 (nitric oxide synthase 1, neuronal)
- Npc1l1 (NPC1 like intracellular cholesterol transporter 1)
- Nrg1 (neuregulin 1)
- Nucb1 (nucleobindin 1)
- Nup153 (nucleoporin 153)
- Opa1 (OPA1, mitochondrial dynamin like GTPase)
- Pcyox1l (prenylcysteine oxidase 1 like)
- Pdcd6ip (programmed cell death 6 interacting protein)
- Plagl1 (pleiomorphic adenoma gene-like 1)
- Por (cytochrome p450 oxidoreductase)
- Ppargc1a (peroxisome proliferative activated receptor, gamma, coactivator 1 alpha)
- Ppia (peptidylprolyl isomerase A)
- Ppp1r12b (protein phosphatase 1, regulatory subunit 12B)
- Psmd9 (proteasome (prosome, macropain) 26S subunit, non-ATPase, 9)
- Rab28 (RAB28, member RAS oncogene family)
- Rab39b (RAB39B, member RAS oncogene family)
- Rcan1 (regulator of calcineurin 1)
- Rhobtb3 (Rho-related BTB domain containing 3)
- Rnf14 (ring finger protein 14)
- Rpl3l (ribosomal protein L3-like)
- Rreb1 (ras responsive element binding protein 1)
- Sgcg (sarcoglycan, gamma (dystrophin-associated glycoprotein))
- Slc6a6 (solute carrier family 6 (neurotransmitter transporter, taurine), member 6)
- Slc9a1 (solute carrier family 9 (sodium/hydrogen exchanger), member 1)
- Snord50a (small nucleolar RNA, C/D box 50A)
- Snord50b (small nucleolar RNA, C/D box 50B)
- Spag7 (sperm associated antigen 7)
- Sparc (secreted acidic cysteine rich glycoprotein)
- Spp1 (secreted phosphoprotein 1)
- Tenm4 (teneurin transmembrane protein 4)
- Terc (telomerase RNA component)
- Thoc2 (THO complex 2)
- Tkt (transketolase)
- Tle4 (transducin-like enhancer of split 4)
- Tlr2 (toll-like receptor 2)
- Tmem248 (transmembrane protein 248)
- Tnnc1 (troponin C, cardiac/slow skeletal)
- Topors (topoisomerase I binding, arginine/serine-rich)
- Tram1 (translocating chain-associating membrane protein 1)
- Trh (thyrotropin releasing hormone)
- Trim10 (tripartite motif-containing 10)
- Tsc22d1 (TSC22 domain family, member 1)
- Tsnax (translin-associated factor X)
- Ttc7 (tetratricopeptide repeat domain 7)
- Ttn (titin)
- Ube3c (ubiquitin protein ligase E3C)
- Usp12 (ubiquitin specific peptidase 12)
- Vegfb (vascular endothelial growth factor B)
- Xirp2 (xin actin-binding repeat containing 2)
- Zfp521 (zinc finger protein 521)
- Zfp593 (zinc finger protein 593)
- Zfp7 (zinc finger protein 7)
- Zfp768 (zinc finger protein 768)
- Zscan10 (zinc finger and SCAN domain containing 10)
